retinitis pigmentosa 101
Saccharomyces cerevisiae S288C, Alliance of Genome Resources disease annotations

A retinitis pigmentosa charaterized by macular edema, mild intraretinal pigment migration, and eventual widespread retinal atrophy that has material basis in compound heterozygous or homozygous mutation in the CLN3 gene on chromosome 16p12.

Identifier: DOID:0061299
Synonyms: RP101
Parent terms: is a autosomal recessive disease; is a retinitis pigmentosa
Evidence codes: IEA electronic annotation

Associated genes (1):
- YHC3 (amino acid transporter YHC3): implicated via orthology, IEA based on CLN3 (Hsa)
